HIC1
Homo sapiens, Harmonizome dataset Pathway Commons Protein-Protein Interactions

hypermethylated in cancer 1. This gene functions as a growth regulatory and tumor repressor gene. Hypermethylation or deletion of the region of this gene have been associated with tumors and the contiguous-gene syndrome, Miller-Dieker syndrome. Alternative splicing of this gene results in multiple transcript variants. [provided by RefSeq, Sep 2010] (NCBI Entrez Gene Database, 3090)

Link: http://www.ncbi.nlm.nih.gov/gene/3090
Set type: interacting protein
Association: protein-protein associations from low-throughput or high-throughput protein-protein interaction data
Measurement: association by data aggregation

Genes (26):
TCF4, UBE2I, EED, EZH2, HDAC1, MTA1, CTNNB1, PIAS2, ARID1A, RBBP4, MBD3, HIC2, STAT3, SENP3, SUZ12, SUMO2, PHF19, CTBP2, HDAC4, TCF7L2, PIAS1, PHF1, UBC, CTBP1, SIRT1,
CHD3
